Disease: neurodevelopmental disorder with dysmorphic facies and distal limb anomalies
Species: Mus musculus
Database: Alliance of Genome Resources disease annotations
Description: An autosomal dominant intellectual developmental disorder characterized by developmental delay, intellectual disability, speech delay, postnatal microcephaly, and dysmorphic features that has material basis in heterozygous mutation in the BPTF gene on chromosome 17q24.2.
Identifier: DOID:0070514
Synonyms: NEDDFL
Parent terms: is a autosomal dominant intellectual developmental disorder
Evidence codes: IEA electronic annotation; TAS traceable author statement

Associated genes (1):
- Bptf (bromodomain PHD finger transcription factor): implicated, TAS (Bptf<tm1.1Cwu>) PMID:35604347 | implicated via orthology, IEA based on BPTF (Hsa)
